Organism: Homo sapiens
Source: Harmonizome dataset GO Biological Process Annotations
Set type: biological process
Association: gene-biological process associations from curated gene annotations
Measurement: association by literature curation

Genes (30):
AHI1, ANGPT1, ANXA2, ARF1, ARRB1, ARRB2, ATAD1, ATXN2, CD63, DKK1, DLG4, DRD2, GH1, GREM1, LRRTM1, LRRTM2, MAGI2, MTMR2, NTF3, PCSK9, PICK1, RSPO1, SCYL2, SELE, SFRP4,
SH3GL2, SYNJ2BP, TBC1D5, VEGFA, WNT3A

Set: regulation of receptor internalization
Any process that modulates the frequency, rate or extent of receptor internalization. (Gene Ontology, GO_0002090)
Link: http://amigo.geneontology.org/amigo/term/GO:0002090
